Therapeutic Target Database, clinical trial target

Drugs by highest clinical status
Phase 2: GCS-100 (modulator)


Target: Galectin (LGALS)
